Structure: apterous-expressing neuron of the lateral cluster of the thorax Ap4
Species: Drosophila melanogaster
Database: Alliance of Genome Resources curated wild-type expression
Description: Apterous-expressing neuron of the lateral cluster that expresses the neuropeptide FMRFamide and is the last neuron of the cluster to be generated, after the Ap3 neuron (Benveniste et al., 1998; Baumgardt et al., 2007; Baumgardt et al., 2009). It projects its axon medially, below the ventrolateral, central lateral and central intermediate tracts and approaches the dorsal median tract from below, where it arborizes extensively (Santos et al., 2007). Unlike other Ap neurons, it innervates a thoracic dorsal neurohemal organ (Baumgardt et al., 2007).
Identifier: FBbt:00110872
Synonyms: Ap4 neuron; Ap4/FMRFa neuron; dFMRFa neuron; FMRF +ve Tv neuron; thoracic ventral neurosecretory cell; Tv4 neuron
Parent terms: is a endocrine neuron; is a larval neurosecretory neuron; is a apterous-expressing neuron of the lateral cluster of the thorax

Genes expressed here (16):
- amon (amontillado): (wandering third instar larval stage, in situ reporter) PMID:21138435
- ap (apterous): (first instar larval stage, immunohistochemistry) PMID:9806924; (larval stage, in situ reporter) PMID:17298176; 2 more
- dac (dachshund): (embryonic stage 17(i), immunohistochemistry) PMID:17298176; (embryonic stage 17(iii), immunohistochemistry) PMID:17298176; 6 more
- dimm (dimmed): (embryonic stage 17, RNA in situ) PMID:12642483; (third instar larval stage, in situ reporter) PMID:16870731; 8 more
- FMRFa (FMRFamide): (prepupal stage P1, in situ reporter) PMID:9570770; (larval stage, in situ reporter) PMID:9806924; 12 more
- klu (klumpfuss): (embryonic stage 15, immunohistochemistry) PMID:23633512; (embryonic stage 17, immunohistochemistry) PMID:23633512; 1 more
- kn (knot): (embryonic stage 17(iii), immunohistochemistry) PMID:17298176; (embryonic stage 17(iv), immunohistochemistry) PMID:17298176; 6 more
- Lk6 (Lk6 kinase): (third instar larval stage, in situ reporter)
- Mad (Mothers against dpp): (larval stage, immunohistochemistry) PMID:17298176
- Pal1 (Peptidyl-alpha-hydroxyglycine-alpha-amidating lyase 1): (third instar larval stage, immunohistochemistry) PMID:15198673; (adult stage, immunohistochemistry) PMID:15198673
- Pal2 (Peptidyl-alpha-hydroxyglycine-alpha-amidating lyase 2): (adult stage, immunohistochemistry) PMID:15198673; (third instar larval stage, immunohistochemistry) PMID:15198673
- Phm (Peptidylglycine-alpha-hydroxylating monooxygenase): (third instar larval stage, immunohistochemistry) PMID:16870731; (first instar larval stage, immunohistochemistry) PMID:15748845
- RapGAP1 (Rap GTPase activating protein 1): (larval stage, in situ reporter) PMID:14507784
- sqz (squeeze): (larval stage, immunohistochemistry) PMID:17298176; (embryonic stage 17, in situ reporter) PMID:12679036
- svp (seven up): (embryonic stage 15, immunohistochemistry) PMID:22071101; (embryonic stage 14, immunohistochemistry) PMID:22071101; 1 more
- zfh1 (Zn finger homeodomain 1): (larval stage, immunohistochemistry) PMID:18499094
